Organism: Homo sapiens
Source: Enrichr library GO Biological Process 2026
Set type: genes annotated to a Gene Ontology biological process
Resource: http://www.geneontology.org/

Genes (37):
EFEMP2, PTEN, IL10, CDKN1B, IGFBP5, IFNG, TPM1, AIF1, ANG, IL12A, SOD2, CNN1, TGFB3, GPER1, MEF2C, HMOX1, BMP4, NDRG4, APOD, APOE, PTGIR, MFN2, PRKG1, PDCD4, PPARG,
IGFBP3, IL12B, BMPR2, BMP2, CDKN1A, APLN, OGN, PPARGC1A, TAFA5, ADIPOQ, TNFAIP3, TRIB1

Set: Negative Regulation of Smooth Muscle Cell Proliferation (GO:0048662)
